Gene set: dopaminergic neuron differentiation (GO:0071542)
Species: Danio rerio
Database: FishEnrichr library GO Biological Process 2018
Set type: genes annotated to a Gene Ontology biological process

Genes (18):
LOC103911606, sncgb, sim1a, olig2, otpa, zdhhc15b, nr4a2a, pink1, arnt2, nr4a2b, per1b, sncb, id3, bdnf, cdnf, rem2, anos1a, manf
